GO term: androgen metabolic process
Species: Macaca mulatta
Database: Gene Ontology annotations
Description: The chemical reactions and pathways involving androgens, C19 steroid hormones that can stimulate the development of male sexual characteristics.
Identifier: GO:0008209
Synonyms: androgen metabolism
Parent terms: is a steroid metabolic process; is a hormone metabolic process
Child terms with annotated genes: androgen biosynthetic process (9); androgen catabolic process (3)
Aspect: biological process
Evidence codes: IBA biological aspect of ancestor; IEA electronic annotation

Genes annotated directly (3):
- AKR1D1 (aldo-keto reductase family 1 member D1): involved in, IBA; IEA
- HSD17B10 (hydroxysteroid 17-beta dehydrogenase 10): involved in, IBA; IEA
- LOC720399: involved in, IBA; IEA

Genes annotated directly: involved in, IEA (6):
- A0A1D5Q1A9
- CYP19A1 (cytochrome P450 family 19 subfamily A member 1)
- DHRS9 (dehydrogenase/reductase 9)
- HSD17B2 (hydroxysteroid 17-beta dehydrogenase 2)
- HSD17B4 (hydroxysteroid 17-beta dehydrogenase 4)
- SRD5A2 (steroid 5 alpha-reductase 2)

Further genes annotated to more specific terms (9):
- CYP17A1 (cytochrome P450 family 17 subfamily A member 1)
- HSD17B11 (hydroxysteroid 17-beta dehydrogenase 11)
- HSD17B12 (hydroxysteroid 17-beta dehydrogenase 12)
- HSD17B3 (hydroxysteroid 17-beta dehydrogenase 3)
- HSD3B1 (hydroxy-delta-5-steroid dehydrogenase, 3 beta- and steroid delta-isomerase 1)
- HSD3B2 (hydroxy-delta-5-steroid dehydrogenase, 3 beta- and steroid delta-isomerase 2)
- MED1 (mediator complex subunit 1)
- SPP1 (secreted phosphoprotein 1)
- SRD5A1 (steroid 5 alpha-reductase 1)
